Compound: Thuringiensin
Species: Homo sapiens
Database: DSigDB
Evidence: text mining of abstracts

Genes named with it (20):
- CASP3 (caspase 3): PMID 20587662, 22692727, 22069616, 23292582, 22297219
- CD22 (CD22 molecule): PMID 21599608, 22890777, 20530709, 22483155, 21504287, 21599609
- CD4 (CD4 molecule): PMID 22301693, 22323557, 22718606, 22043981, 20855629
- CTSH (cathepsin H): PMID 22040048, 23383045, 21890514, 21857653, 21080914, 21750972
- EDNRA (endothelin receptor type A): PMID 23484197, 21945328, 23230295, 21598613, 20861327, 21436054
- EGFR (epidermal growth factor receptor): PMID 21756911, 23553371, 20830604, 20830604, 22103442
- F9 (coagulation factor IX): PMID 24633045, 21523476, 20155474, 23021863, 22069631, 20523269
- IL10 (interleukin 10): PMID 21048104, 21304813, 22413022, 21921201, 22043981
- IL13 (interleukin 13): PMID 22013118, 23689556, 20473925, 22570059, 22570059, 21030678
- IL2 (interleukin 2): PMID 21508238, 22990290, 21921201, 21121506, 23105977, 20634937
- IL4 (interleukin 4): PMID 22990290, 22258068, 22040925, 22413022, 21921201, 22718606
- IL6 (interleukin 6): PMID 21921201, 21121506, 19889120, 23105977, 22812614, 20552019
- INS (insulin): PMID 23799083, 24838262, 23348423, 24875883, 22069679
- NELFCD (negative elongation factor complex member C/D): PMID 21835218, 22413022, 22718606, 23621408, 24894535, 20855629
- OPTN (optineurin): PMID 24586678, 20335433, 23532096, 21168710, 21314908, 24172897
- PAGR1 (PAXIP1 associated glutamate rich protein 1): PMID 21707787, 21965709, 23626831, 22531238, 23311704
- SETBP1 (SET binding protein 1): PMID 20639367, 21304813, 24838262, 21283822, 20949003, 21727245
- SLC25A1 (solute carrier family 25 member 1): PMID 21283822, 21727245, 20305813, 22069679, 23922959
- SLC9A6 (solute carrier family 9 member A6): PMID 20383506, 22196904, 24482534, 21473068, 23698812, 24599257
- TNF (tumor necrosis factor): PMID 21070517, 22096993, 22805920, 20639367, 22413022, 21283822
